# TG(20:1(11Z)/22:6(4Z,7Z,10Z,13Z,16Z,19Z)/22:2(13Z,16Z))

Organism: Homo sapiens
Source: Harmonizome dataset HMDB Metabolites of Enzymes
Set type: metabolite
Association: protein-metabolite associations by manual literature curation
Measurement: association by literature curation

Genes (34):
APOA1, APOA4, APOA5, APOB, APOC3, APOE, CD36, CEL, CES1, CETP, CPT1A, CPT1B, CPT2, DGAT1, DGAT2, LIPA, LIPC, LIPE, LIPF, LIPG, LPL, MGLL, MOGAT1, MOGAT2, MOGAT3,
MTTP, P4HB, PLB1, PNLIP, PNLIPRP1, PNLIPRP2, PNPLA3, PNPLA4, SLC27A1

Link: http://www.hmdb.ca/metabolites/HMDB50841
